# Maxillary Diseases

Organism: Homo sapiens
Source: Rat Genome Database disease ontology annotations
Evidence codes: EXP inferred from experiment

Diseases involving the MAXILLA.

Genes annotated directly (1):
- MMP2 (matrix metallopeptidase 2): EXP from CTD PMID:19070762

Further genes annotated to more specific terms (1):
SMO

Identifier: DOID:9002484
Synonyms: Maxillary Disease
Parent terms: is a Jaw Diseases
Child terms with annotated genes: Maxillary Neoplasms (1)
